epidermal growth factor binding (GO:0048408)
Mus musculus, miEAA, GO Annotations indirect mature

microRNAs (11):
- mmu-miR-34b-3p
- mmu-miR-433-3p
- mmu-miR-30c-5p
- mmu-miR-1896
- mmu-miR-698-3p
- mmu-miR-30a-5p
- mmu-miR-374c-5p
- mmu-miR-5101
- mmu-miR-3088-3p
- mmu-miR-369-3p
- mmu-miR-129-5p
